Organism: Homo sapiens
Source: Human Protein Atlas

Genes (518):
RPS20 FBLN2 PLEKHG7 KBTBD8 MAP3K9 CAMK1D SLAMF6 ZSCAN2 PRAG1 ANKRD49 AMPD3 CD27 MACC1 WNT16 TAF1D MS4A1 RPL23A MAPK8IP3 RAB11FIP4 CRTC3 KDM4C CCDC106 CNFN ZNF276 AGBL2
ABHD15 RPL18 MCCC2 RPS3A TMEM243 PDXP CLMB RNF43 C1QTNF3 CD37 IL16 OFD1 RPL3 RPS17 AIM2 RPS8 BCAS4 CRIP3 TCOF1 RPL10A ZNF789 JADE3 DRAM2 MTMR1 C2orf15
RPS11 GPC2 SUPV3L1 NEK8 LY9 CYB561A3 TTC39B CARD11 HSF5 KIF21B HAUS5 CARNS1 COL4A4 PDE7A TMEM131L ZNF165 P2RX5 BDH1 SRCIN1 RPL18A PLPP6 MYT1 GPR183 RFX5 DDX51
RPSA SLC37A1 KCNQ5 TYSND1 TDP1 PRPSAP2 CXCR5 HTR3A HDAC3 HLA-DOB PGBD4 PACSIN1 RPL17 CAPN14 EEF1B2 ACSF3 CERS4 SP110 RPL19 TAF4B REPIN1 LPIN1 TTC21A AMN SYMPK
RCSD1 DAPP1 GTF3C2 IL1A ELOVL5 RPS25 RPS5 PPP6R1 NBPF20 DIRAS1 ZBTB24 TARBP1 TSPAN33 RPL31 LRRK1 INTS9 BACH2 DTX1 RPS12 SFMBT1 ZBED5 GAPT CELSR1 RAPGEF1 OR52N4
RHOH TRAPPC2 ZHX2 ALOX12B SNN SLC38A11 N4BP3 SLCO1A2 RPL32 CSNK1G2 TNFSF9 PTPN18 SLC2A11 DHTKD1 GOLGA8A SLC29A2 CD79A GPR18 INKA1 DGKD PPIP5K1 CNR2 SYNGR3 ARHGAP25 RPS3
RASGRP2 TNFRSF10A KLHL6 ENO2 KDM2B PAX5 PLCG2 FBXO41 SHISAL2A NFATC1 SPPL2B POGLUT1 RPS18 UGT8 PATZ1 PSME3IP1 QSOX2 CLCF1 TGIF2 SNX29 SNX22 KCNJ3 PPP1R3E FCMR TMEM178B
SYK HIP1R ADAM28 NBPF10 SETBP1 TFAP4 MCOLN2 RPA2 STRBP SLX4 FCRL4 RRAS2 CLEC2D NLRC3 CR2 ORAI2 GNB5 ARHGEF18 RPS23 BEND4 BTN2A2 ERFL EBF1 UTP6 DCLRE1C
TRAF5 RPLP2 GALNT10 RPL10 ZC3H12D SMARCC1 ZBTB25 MBD4 BTLA KDM4B DUSP28 RPL37 FCRLA SLC25A53 RPS21 RNF4 AP1S3 ADAT2 NSMAF ZNF548 SMAD3 RPS6 WDFY4 NETO1 COQ10A
CLNK RPL29 DEPDC5 COBLL1 EEIG1 PALS2 PDCD4 P2RY10 NGLY1 SCRN1 DUS1L RPS16 PPM1K COL19A1 RPL27A IL24 TFEB C17orf100 DEGS2 IRAG2 ZCCHC7 RPS14 POLG2 TRAF4 LCN10
RACK1 LPAR5 SLC12A3 TNFRSF13B PIK3C2B PCNX2 SASH3 STK33 IL17REL RCAN3 HLA-DMB SLC6A16 OSBPL3 GALNTL6 SLC9A7 GYPE ADPGK CCDC88C NUP210 WDR74 CLEC17A BTK RPL26 EXOSC2 ZNF80
RPS15A ANKRD29 CD83 RHOBTB2 ABCB4 TMEM163 CHMP7 RPL30 SP140 MTERF4 GGA1 SLC5A10 AKNA DDX31 SMC6 RNF44 MIOS ZNF589 ABLIM1 RUBCNL NUP88 CD1C HAGHL MAP4K1 ANKS6
SIT1 RPL12 FCRL1 ANKRD13A TNK1 PRDM2 CCDC78 CEP250 PLD4 MRPS27 CD40 MGAT5 KLF12 POU2F2 TRAF3IP2 GRAP STAP1 LPXN HDAC1 RPS10 VAV2 FCRL2 CYP27C1 DOK7 PPFIBP2
CD52 HSH2D FCRL3 RPS13 ENTR1 OR13A1 PARP15 INPP5D RGS7 CHD7 BLNK PKIA CHL1 TNR PLEKHF2 POLM AFF3 MARCHF9 RPL7A BEND5 ZNF821 ALDH5A1 LRRC56 ZNF318 RPL35A
SOX11 MAP3K14 CDC42SE2 DEXI CDK5R1 ANKRD44 RPL13 RPL23 TNFAIP8 FAM117B RPL39 RHBDF2 TMEM156 SIPA1L3 PACS1 SH2B2 RALGPS2 METTL8 MFN1 PRKRIP1 FXYD7 RPL21 QRSL1 RCC2 ZCWPW1
SP140L CD22 GSAP EEF1G RPS27 TESK2 CASP2 ZNF827 SLC45A3 FNBP1 SLC25A38 NEIL2 BANK1 VHL IRF8 ARHGEF1 CYTH1 TMC8 MTMR4 SLC2A6 RIC3 KCNN4 TLR6 BHLHE41 KLK1
SEPTIN6 RUNDC1 TMEM62 ST6GAL1 RPS19 CIITA NAA40 FANCD2 KMO ATP13A1 DKC1 RPS7 VPREB3 FAM53B UBTF NDUFAF6 CTC1 DDHD1 CYFIP2 BCL11A GGA2 CARMIL2 NUP43 DBNL ANKZF1
DKK1 BCL7A PPIH KCNH8 ATP2A3 NBPF14 CBFA2T3 CCR6 SCN3A C12orf42 CNKSR2 NBPF12 ZNF439 RPL13A SLC38A1 TLR10 PPP1R16B ITGAE RPS27A FOXP4 NIPSNAP3B RPL34 ZNF75A SLC7A6 RPS2
OR2A42 SINHCAF ZNF783 TRAPPC14 TNFRSF13C FAM216A HNRNPA1L2 GRAMD4 ENTPD4 RPL5 ZNF101 CD19 NBPF11 RPL27 NIBAN3 DDX27 CENPV CD79B RPL14 RABEP2 ZCCHC18 SLC9B2 SIDT1 FCER2 MALT1
NIN SLC25A42 OVGP1 SMARCB1 RPL36A PASK OXSM NIPAL3 IKZF3 PLEKHA2 ATP6V1G2 MED26 NAT10 SPIB BRD3OS RNASEH2B GUCD1 PATL2 GNG7 LILRA4 ZNF551 RABGGTB NKRF HLA-DOA JADE2
MMS19 BLK CXCR4 NOP53 RPL11 CCNQ COL4A3 RNF113A CNTRL ANGPTL6 TRAF3 DGKA TTC9 CYP2C8 EZR FCGR2B SUSD3 IFNLR1

Gene class: Spleen - B-cells (Spleen) (cell type enriched in tissue)
